# PMC3239343__F2

Organism: Homo sapiens
Source: Harmonizome dataset PFOCR Pathway Figure Associations 2024
Set type: pathway
Association: protein-pathway associations extracted from figures in published literature
Measurement: association by literature curation

Intracellular signalling during inflammation-induced osteoclastogenesis (Pathway Figure Optical Character Recognition, )

Genes (13):
- TRAF2 (TNF receptor associated factor 2)
- BTK (Bruton tyrosine kinase)
- TNF (tumor necrosis factor)
- IL1R1 (interleukin 1 receptor type 1)
- TEC (tec protein tyrosine kinase)
- MYD88 (MYD88 innate immune signal transduction adaptor)
- NFATC1 (nuclear factor of activated T cells 1)
- IRAK4 (interleukin 1 receptor associated kinase 4)
- TRAF6 (TNF receptor associated factor 6)
- OSCAR (osteoclast associated Ig-like receptor)
- TRAF5 (TNF receptor associated factor 5)
- TRADD (TNFRSF1A associated via death domain)
- SYK (spleen associated tyrosine kinase)

Study: PMC3239343
Link: https://pfocr.wikipathways.org/figures/PMC3239343__F2.html
